microRNA set: regulation of receptor binding (GO:1900120)
Species: Mus musculus
Database: miEAA, GO Annotations indirect mature

microRNAs (1):
mmu-miR-124-3p
